Disease: familial hypocalciuric hypercalcemia 3
Species: Rattus norvegicus
Database: Rat Genome Database disease ontology annotations
Description: A familial hypocalciuric hypercalcemia that has material basis in heterozygous mutation in the AP2S1 gene on chromosome 19q13.
Identifier: DOID:0060702
Synonyms: AP2S1-RELATED CONDITION; familial benign hypercalcemia, Oklahoma type; familial benign hypercalcemia, Oklahoma variant; familial benign hypercalcemia, type III; familial hypocalciuric hypercalcemia type 3; familial hypocalciuric hypercalcemia type III
Parent terms: is a familial hypocalciuric hypercalcemia
Evidence codes: ISO sequence orthology

Genes annotated directly (1):
- Ap2s1 (adaptor related protein complex 2 subunit sigma 1): ISO from OMIM; ISO from CTD PMID:23222959; ISO from ClinVar PMID:23222959
